GO term: regulation of transcription by RNA polymerase I
Species: Sus scrofa
Database: Gene Ontology annotations
Description: Any process that modulates the frequency, rate or extent of transcription mediated by RNA polymerase I.
Identifier: GO:0006356
Synonyms: regulation of transcription from Pol I promoter; regulation of transcription from RNA polymerase I promoter
Parent terms: is a regulation of DNA-templated transcription
Regulates: regulates transcription by RNA polymerase I
Child terms with annotated genes: negative regulation of transcription by RNA polymerase I (5); positive regulation of transcription by RNA polymerase I (24); regulation of transcription of nucleolar large rRNA by RNA polymerase I (14)
Aspect: biological process
Evidence codes: IBA biological aspect of ancestor; IEA electronic annotation

Genes annotated directly (2):
- PRR7 (proline rich 7, synaptic): involved in, IEA
- BNC1 (basonuclin zinc finger protein 1): involved in, IBA

Further genes annotated to more specific terms (28):
- A0A286ZYL9
- ATF4 (activating transcription factor 4)
- CREBBP (CREB binding protein)
- DDX11 (DEAD/H-box helicase 11)
- DHX33 (DEAH-box helicase 33)
- EIF2AK3 (eukaryotic translation initiation factor 2 alpha kinase 3)
- ERBB2 (erb-b2 receptor tyrosine kinase 2)
- F1STP6
- HEATR1 (HEAT repeat containing 1)
- IPPK (inositol-pentakisphosphate 2-kinase)
- LYAR (Ly1 antibody reactive)
- MACROH2A1 (macroH2A.1 histone)
- MACROH2A2 (macroH2A.2 histone)
- MARS1 (methionyl-tRNA synthetase 1)
- MTOR (mechanistic target of rapamycin kinase)
- NCL
- NOL11 (nucleolar protein 11)
- NOP53 (NOP53 ribosome biogenesis factor)
- PHF8 (PHD finger protein 8)
- PIH1D1 (PIH1 domain containing 1)
- PWP1 (PWP1 homolog, endonuclein)
- RASL11A (RAS like family 11 member A)
- SMARCA4 (SWI/SNF related, matrix associated, actin dependent regulator of chromatin, subfamily a, member 4)
- SMARCA5 (SWI/SNF related, matrix associated, actin dependent regulator of chromatin, subfamily a, member 5)
- SMARCB1 (SWI/SNF related, matrix associated, actin dependent regulator of chromatin, subfamily b, member 1)
- UTP15 (UTP15 small subunit processome component)
- WDR43 (WD repeat domain 43)
- WDR75 (WD repeat domain 75)
